neurotransmitter receptor complex
Mus musculus, Gene Ontology annotations

Any protein complex that is capable of functioning as a neurotransmitter receptor.

Identifier: GO:0098878
Parent terms: is a plasma membrane signaling receptor complex
Child terms with annotated genes: ionotropic glutamate receptor complex (45); serotonin-activated cation-selective channel complex (2)
Aspect: cellular component
Evidence codes: IEA electronic annotation; IPI physical interaction; ISO sequence orthology

Genes annotated directly (3):
- Grin1 (glutamate receptor, ionotropic, NMDA1 (zeta 1)): part of, IPI with Grin3b PMID:12008020; ISO
- Grin3b (glutamate receptor, ionotropic, NMDA3B): part of, IPI with Grin1 PMID:12008020
- Grin3a (glutamate receptor ionotropic, NMDA3A): part of, IEA; ISO

Genes annotated directly: part of, ISO (9):
Chrna2 Chrna3 Chrna4 Chrna5 Chrna6 Chrna7 Chrnb2 Chrnb3 Chrnb4

Further genes annotated to more specific terms (44):
Grik5 Abhd12 Gria2 Abhd6 Porcn Grik2 Grid2 Cacng8 Ptk2b Cnih2 Grin2c Cacng3 Grik1 Cacng2 Htr3b Dlg4 Htr3a Eps8 Sacm1l Olfm2 Vwc2l Lrrtm4 Nrn1 Dlg3 Vwc2
Shisa8 Gria3 Shisa6 Grid1 Cpt1c Cnih3 Grik3 Grin2a Grin2b Grin2d Olfm1 Gria4 Olfm3 Cacng7 Gria1 Cacng4 Cacng5 Grik4 Shisa9
